G-protein beta-subunit binding (GO:0031681)
Homo sapiens, miEAA, GO Annotations indirect mature

microRNAs (318):
hsa-let-7a-5p, hsa-let-7b-5p, hsa-let-7c-5p, hsa-let-7d-5p, hsa-let-7e-5p, hsa-let-7f-5p, hsa-let-7g-5p, hsa-let-7i-5p, hsa-miR-1-3p, hsa-miR-100-3p, hsa-miR-100-5p, hsa-miR-103a-3p, hsa-miR-106a-5p, hsa-miR-106b-5p, hsa-miR-107, hsa-miR-1180-5p, hsa-miR-1182, hsa-miR-1193, hsa-miR-1199-5p, hsa-miR-122-5p, hsa-miR-1224-3p, hsa-miR-1224-5p, hsa-miR-1231, hsa-miR-1237-5p, hsa-miR-1238-3p,
hsa-miR-124-3p, hsa-miR-1266-3p, hsa-miR-1273h-5p, hsa-miR-1277-5p, hsa-miR-128-3p, hsa-miR-1287-5p, hsa-miR-1299, hsa-miR-1301-3p, hsa-miR-1304-3p, hsa-miR-130a-3p, hsa-miR-130b-3p, hsa-miR-1321, hsa-miR-134-5p, hsa-miR-139-3p, hsa-miR-139-5p, hsa-miR-144-3p, hsa-miR-149-3p, hsa-miR-150-5p, hsa-miR-151a-5p, hsa-miR-153-5p, hsa-miR-15a-5p, hsa-miR-15b-5p, hsa-miR-16-1-3p, hsa-miR-16-5p, hsa-miR-17-5p,
hsa-miR-1827, hsa-miR-183-5p, hsa-miR-186-3p, hsa-miR-186-5p, hsa-miR-190a-3p, hsa-miR-1910-3p, hsa-miR-1914-5p, hsa-miR-195-5p, hsa-miR-1976, hsa-miR-202-5p, hsa-miR-205-3p, hsa-miR-208a-5p, hsa-miR-208b-5p, hsa-miR-20a-5p, hsa-miR-20b-5p, hsa-miR-212-5p, hsa-miR-216a-3p, hsa-miR-216a-5p, hsa-miR-218-2-3p, hsa-miR-222-5p, hsa-miR-223-5p, hsa-miR-23a-3p, hsa-miR-2467-3p, hsa-miR-27a-3p, hsa-miR-27b-3p,
hsa-miR-301a-3p, hsa-miR-301b-3p, hsa-miR-302a-3p, hsa-miR-302b-3p, hsa-miR-302c-3p, hsa-miR-302d-3p, hsa-miR-302e, hsa-miR-3065-5p, hsa-miR-30a-5p, hsa-miR-30b-3p, hsa-miR-30c-1-3p, hsa-miR-30c-2-3p, hsa-miR-3122, hsa-miR-3124-3p, hsa-miR-3127-3p, hsa-miR-3135b, hsa-miR-3140-3p, hsa-miR-3148, hsa-miR-3149, hsa-miR-3152-3p, hsa-miR-3153, hsa-miR-3165, hsa-miR-3169, hsa-miR-3175, hsa-miR-3180,
hsa-miR-3180-3p, hsa-miR-3180-5p, hsa-miR-3196, hsa-miR-329-3p, hsa-miR-335-5p, hsa-miR-337-3p, hsa-miR-33b-3p, hsa-miR-3529-3p, hsa-miR-3609, hsa-miR-3612, hsa-miR-362-3p, hsa-miR-363-5p, hsa-miR-3652, hsa-miR-3659, hsa-miR-3666, hsa-miR-367-5p, hsa-miR-3681-3p, hsa-miR-3685, hsa-miR-3689a-3p, hsa-miR-3689b-3p, hsa-miR-3689c, hsa-miR-372-3p, hsa-miR-373-3p, hsa-miR-375-3p, hsa-miR-377-5p,
hsa-miR-378a-5p, hsa-miR-384, hsa-miR-3913-5p, hsa-miR-3915, hsa-miR-3919, hsa-miR-3925-5p, hsa-miR-3927-3p, hsa-miR-3927-5p, hsa-miR-3928-3p, hsa-miR-3941, hsa-miR-3973, hsa-miR-409-5p, hsa-miR-410-3p, hsa-miR-423-5p, hsa-miR-424-5p, hsa-miR-4257, hsa-miR-4279, hsa-miR-4295, hsa-miR-4297, hsa-miR-4310, hsa-miR-4311, hsa-miR-4423-5p, hsa-miR-4426, hsa-miR-4430, hsa-miR-4458,
hsa-miR-4466, hsa-miR-4477b, hsa-miR-4488, hsa-miR-4495, hsa-miR-4500, hsa-miR-450a-1-3p, hsa-miR-4513, hsa-miR-4524a-3p, hsa-miR-454-3p, hsa-miR-455-3p, hsa-miR-4647, hsa-miR-4652-3p, hsa-miR-466, hsa-miR-4662b, hsa-miR-4663, hsa-miR-4668-5p, hsa-miR-4672, hsa-miR-4689, hsa-miR-4695-5p, hsa-miR-4697-5p, hsa-miR-4706, hsa-miR-4713-5p, hsa-miR-4720-3p, hsa-miR-4724-5p, hsa-miR-4728-5p,
hsa-miR-4731-5p, hsa-miR-4732-3p, hsa-miR-4738-5p, hsa-miR-4739, hsa-miR-4740-5p, hsa-miR-4743-3p, hsa-miR-4749-5p, hsa-miR-4750-3p, hsa-miR-4756-3p, hsa-miR-4756-5p, hsa-miR-4757-5p, hsa-miR-4763-5p, hsa-miR-4768-3p, hsa-miR-4768-5p, hsa-miR-4775, hsa-miR-4795-3p, hsa-miR-4796-3p, hsa-miR-4804-3p, hsa-miR-483-3p, hsa-miR-497-5p, hsa-miR-5011-5p, hsa-miR-504-3p, hsa-miR-5089-5p, hsa-miR-511-3p, hsa-miR-512-3p,
hsa-miR-513a-5p, hsa-miR-513b-5p, hsa-miR-513c-5p, hsa-miR-515-3p, hsa-miR-519d-3p, hsa-miR-519e-3p, hsa-miR-520a-3p, hsa-miR-520a-5p, hsa-miR-520b-3p, hsa-miR-520c-3p, hsa-miR-520d-3p, hsa-miR-520e-3p, hsa-miR-520g-3p, hsa-miR-520h, hsa-miR-525-5p, hsa-miR-526b-3p, hsa-miR-548ah-5p, hsa-miR-548l, hsa-miR-5581-5p, hsa-miR-5584-5p, hsa-miR-5589-3p, hsa-miR-5589-5p, hsa-miR-564, hsa-miR-568, hsa-miR-5692a,
hsa-miR-576-3p, hsa-miR-580-5p, hsa-miR-584-5p, hsa-miR-590-3p, hsa-miR-603, hsa-miR-6086, hsa-miR-6089, hsa-miR-6124, hsa-miR-6128, hsa-miR-619-5p, hsa-miR-627-3p, hsa-miR-629-3p, hsa-miR-640, hsa-miR-6499-3p, hsa-miR-650, hsa-miR-6501-5p, hsa-miR-6504-3p, hsa-miR-6506-5p, hsa-miR-6511a-5p, hsa-miR-6513-5p, hsa-miR-6514-3p, hsa-miR-6516-5p, hsa-miR-656-3p, hsa-miR-665, hsa-miR-670-3p,
hsa-miR-6733-3p, hsa-miR-6733-5p, hsa-miR-6739-5p, hsa-miR-6744-3p, hsa-miR-6745, hsa-miR-6747-3p, hsa-miR-6749-3p, hsa-miR-675-5p, hsa-miR-6751-3p, hsa-miR-6756-3p, hsa-miR-6758-5p, hsa-miR-6778-3p, hsa-miR-6779-5p, hsa-miR-6780a-5p, hsa-miR-6785-5p, hsa-miR-6788-5p, hsa-miR-6790-3p, hsa-miR-6807-5p, hsa-miR-6809-3p, hsa-miR-6813-3p, hsa-miR-6814-5p, hsa-miR-6816-3p, hsa-miR-6816-5p, hsa-miR-6817-3p, hsa-miR-6821-3p,
hsa-miR-6831-5p, hsa-miR-6832-3p, hsa-miR-6833-3p, hsa-miR-6838-5p, hsa-miR-6840-3p, hsa-miR-6843-3p, hsa-miR-6845-3p, hsa-miR-6848-3p, hsa-miR-6855-3p, hsa-miR-6856-5p, hsa-miR-6858-5p, hsa-miR-6867-3p, hsa-miR-6870-3p, hsa-miR-6873-3p, hsa-miR-6873-5p, hsa-miR-6878-3p, hsa-miR-6881-3p, hsa-miR-6883-5p, hsa-miR-6894-3p, hsa-miR-7106-5p, hsa-miR-7110-3p, hsa-miR-7114-3p, hsa-miR-7151-3p, hsa-miR-7157-5p, hsa-miR-7160-3p,
hsa-miR-744-3p, hsa-miR-744-5p, hsa-miR-758-5p, hsa-miR-765, hsa-miR-7977, hsa-miR-8063, hsa-miR-8074, hsa-miR-8080, hsa-miR-8485, hsa-miR-875-3p, hsa-miR-877-3p, hsa-miR-887-5p, hsa-miR-892c-5p, hsa-miR-92a-3p, hsa-miR-93-5p, hsa-miR-935, hsa-miR-942-5p, hsa-miR-98-5p
